Organism: Saccharomyces cerevisiae
Source: YeastEnrichr library GO Biological Process 2018
Set type: genes annotated to a Gene Ontology biological process

Genes (9):
- MET2 (homoserine O-acetyltransferase)
- THR1 (homoserine kinase)
- SER1 (O-phospho-L-serine:2-oxoglutarate transaminase)
- SRY1 (threo-3-hydroxy-L-aspartate ammonia-lyase SRY1)
- GCV1 (glycine decarboxylase subunit T)
- DSD1 (D-serine ammonia-lyase DSD1)
- SER33 (phosphoglycerate dehydrogenase SER33)
- SHM1 (glycine hydroxymethyltransferase SHM1)
- SER3 (phosphoglycerate dehydrogenase SER3)

Gene list: serine family amino acid metabolic process (GO:0009069)
